Gene list: PC(14:0/20:0)
Species: Homo sapiens
Database: Harmonizome dataset HMDB Metabolites of Enzymes
Link: http://www.hmdb.ca/metabolites/HMDB07878
Set type: metabolite
Association: protein-metabolite associations by manual literature curation
Measurement: association by literature curation

Genes (77):
ABCB4, APOA5, ARFGAP1, ATP10A, ATP10B, ATP10D, ATP11A, ATP11B, ATP11C, ATP8A1, ATP8A2, ATP8B1, ATP8B2, ATP8B3, ATP8B4, ATP9A, BDH1, CEPT1, CHKA, CHPT1, CLC, LCAT, LPCAT1, LPCAT2, LPCAT3,
LRAT, LYPLA1, LYPLA2, MOGAT2, PCTP, PCYT1A, PCYT1B, PEBP1, PEBP4, PEMT, PITPNA, PITPNB, PITPNM1, PITPNM2, PITPNM3, PLA2G10, PLA2G12A, PLA2G12B, PLA2G15, PLA2G1B, PLA2G2A, PLA2G2C, PLA2G2D, PLA2G2E, PLA2G2F,
PLA2G3, PLA2G4A, PLA2G4B, PLA2G4C, PLA2G4D, PLA2G4E, PLA2G4F, PLA2G5, PLA2G6, PLB1, PLCD3, PLD1, PLD2, PLD3, PLD4, PLD6, PLSCR1, PLSCR2, PLSCR3, PLSCR4, PLSCR5, PLTP, PNPLA6, PTDSS1, SCGB1A1,
SGMS1, SGMS2
